# Adipose - Visceral (Omentum) Male 60-69

Organism: Homo sapiens
Source: Enrichr library GTEx Tissues V8 2023
Set type: genes expressed above or below average in a tissue or tissue sample
Resource: https://gtexportal.org/home/

Up-regulated or higher (74):
- AADACL4 (arylacetamide deacetylase like 4)
- ABLIM3 (actin binding LIM protein family member 3)
- ACER2 (alkaline ceramidase 2)
- ADAMTS9 (ADAM metallopeptidase with thrombospondin type 1 motif 9)
- ADGRL4 (adhesion G protein-coupled receptor L4)
- ALDH1A3 (aldehyde dehydrogenase 1 family member A3)
- ALOX15 (arachidonate 15-lipoxygenase)
- ANGPTL2 (angiopoietin like 2)
- ANO2 (anoctamin 2)
- ARHGEF15 (Rho guanine nucleotide exchange factor 15)
- BNC1 (basonuclin zinc finger protein 1)
- BTNL9 (butyrophilin like 9)
- C7 (complement C7)
- CCRL2 (C-C motif chemokine receptor like 2)
- CD209 (CD209 molecule)
- CD300LG (CD300 molecule like family member g)
- CD36 (CD36 molecule (CD36 blood group))
- CLDN15 (claudin 15)
- CPXM1 (carboxypeptidase X, M14 family member 1)
- CYYR1 (cysteine and tyrosine rich 1)
- FABP4 (fatty acid binding protein 4)
- FAM89A (family with sequence similarity 89 member A)
- FGF10 (fibroblast growth factor 10)
- GAS1 (growth arrest specific 1)
- GFPT2 (glutamine--fructose-6-phosphate transaminase 2)
- GNAT3 (G protein subunit alpha transducin 3)
- GNG11 (G protein subunit gamma 11)
- GPR4 (G protein-coupled receptor 4)
- HAS1 (hyaluronan synthase 1)
- HBEGF (heparin binding EGF like growth factor)
- HLX (H2.0 like homeobox)
- IGF2 (insulin like growth factor 2)
- ITLN1 (intelectin 1)
- KDR (kinase insert domain receptor)
- LRRN4 (leucine rich repeat neuronal 4)
- LUM (lumican)
- LXN (latexin)
- LYVE1 (lymphatic vessel endothelial hyaluronan receptor 1)
- MEST (mesoderm specific transcript)
- MMRN2 (multimerin 2)
- MSLN (mesothelin)
- MUC16 (mucin 16, cell surface associated)
- MYCT1 (MYC target 1)
- NOCT (nocturnin)
- NOTCH4 (notch receptor 4)
- NR1H3 (nuclear receptor subfamily 1 group H member 3)
- NRP1 (neuropilin 1)
- PCSK5 (proprotein convertase subtilisin/kexin type 5)
- PDPN (podoplanin)
- PPARG (peroxisome proliferator activated receptor gamma)
- PRG4 (proteoglycan 4)
- PROCR (protein C receptor)
- PROKR1 (prokineticin receptor 1)
- RARRES1 (retinoic acid receptor responder 1)
- RBP7 (retinol binding protein 7)
- ROBO3 (roundabout guidance receptor 3)
- ROBO4 (roundabout guidance receptor 4)
- SDE2 (spliceosome associated SDE2)
- SERPINE3 (serpin family E member 3)
- SOX17 (SRY-box transcription factor 17)
- SPAAR (small regulatory polypeptide of amino acid response)
- SPRY1 (sprouty RTK signaling antagonist 1)
- SRPX2 (sushi repeat containing protein X-linked 2)
- ST6GALNAC3 (ST6 N-acetylgalactosaminide alpha-2,6-sialyltransferase 3)
- TIE1 (tyrosine kinase with immunoglobulin like and EGF like domains 1)
- TM4SF1 (transmembrane 4 L six family member 1)
- TMEM88 (transmembrane protein 88)
- TSHZ2 (teashirt zinc finger homeobox 2)
- UPK1B (uroplakin 1B)
- UPK3B (uroplakin 3B)
- VEGFC (vascular endothelial growth factor C)
- VWF (von Willebrand factor)
- WNT11 (Wnt family member 11)
- WT1 (WT1 transcription factor)
